Organism: Saccharomyces cerevisiae S288C
Source: Alliance of Genome Resources disease annotations
Evidence codes: ISS sequence or structural similarity

Associated genes (1):
- YOP1 (Yop1p): implicated, ISS based on REEP1 (Hsa) PMID:37147312

Disease: hereditary spastic paraplegia 31
A hereditary spastic paraplegia that has material basis in mutation in the REEP1 gene on chromosome 2p11.
Identifier: DOID:0110782
Synonyms: autosomal dominant spastic paraplegia 31; autosomal dominant spastic paraplegia type 31; SPG31
Parent terms: is a autosomal dominant disease; is a hereditary spastic paraplegia
